Organism: Homo sapiens
Source: miEAA, miRPathDB GO Biological process mature

microRNAs (1):
hsa-miR-26a-5p

microRNA set: epithelial cell proliferation involved in mammary gland duct elongation
